negative regulation of mesenchymal to epithelial transition involved in metanephros morphogenesis
Homo sapiens, Gene Ontology annotations

Any process that decreases the rate, frequency or extent of the transition where a mesenchymal cell establishes apical/basolateral polarity,forms intercellular adhesive junctions, synthesizes basement membrane components and becomes an epithelial cell that will contribute to the shaping of the metanephros.

Identifier: GO:0003340
Parent terms: is a regulation of mesenchymal to epithelial transition involved in metanephros morphogenesis; is a negative regulation of epithelial cell differentiation involved in kidney development
Regulates: negatively regulates mesenchymal to epithelial transition involved in metanephros morphogenesis
Aspect: biological process
Evidence codes: ISS sequence or structural similarity

Genes annotated directly (1):
- STAT1 (signal transducer and activator of transcription 1): involved in, ISS
